microRNA set: adenylate kinase activity
Species: Homo sapiens
Database: miEAA, miRPathDB GO Molecular function mature

microRNAs (1):
- hsa-miR-5197-3p
